# Laurin-Sandrow syndrome

Organism: Xenopus tropicalis
Source: Alliance of Genome Resources disease annotations
Evidence codes: IEA electronic annotation

A dysostosis characterized by polysyndactyly of hands and/or feet, mirror image duplication of the feet, nasal defects, and loss of identity between fibula and tibia that has material basis in heterozygous inheritance of small (less than 80kb) duplications in a SHH regulatory element located in intron 5 of the LMBR1 gene on chromosome 7q36.3.

Associated genes (1):
- lmbr1 (limb development membrane protein 1): implicated via orthology, IEA based on LMBR1 (Hsa)

Identifier: DOID:0111350
Synonyms: duplication of fibula and ulna with absence of tibia and radius; fibula ulna duplication, tibia radius absence; Laurin-Sandrow syndrome, segmental; LSS; miccor hands and feet with nasal defects; MIP
Parent terms: is a autosomal dominant disease; is a dysostosis; is a syndrome; is a Congenital Foot Deformities; is a Ectromelia; is a Congenital Hand Deformities; is a Multiple Abnormalities
